# Fibrosis-neurodegeneration-cerebral angiomatosis syndrome

Organism: Homo sapiens
Source: Orphanet rare diseases and associated genes

A rare interstitial lung disease characterized by early-onset, severe, progressive lung disease manifesting by respiratory distress, neurological symptoms including axial hypotonia, developmental delay, irritability, dystonia, poor visual contact and seizures, and variable multisystemic involvement including malabsorption, progressive growth failure, recurrent infections, chronic hemolytic anemia and liver dysfunction. Kidney dysfunction, cardiac involvement including cardiomegaly and cardiac hypertrophy, decreased vision and strabismus have also been reported. Lung fibrosis may cause death in infancy from respiratory failure.

Associated genes (1):
- NHLRC2 (NHL repeat containing 2): disease-causing germline mutation(s), PMID:30138417 PMID:30239752

Identifier: ORPHA:621758
Parent terms: is a Genetic neurodegenerative disease; is a Genetic cerebral small vessel disease; is a Genetic interstitial lung disease; is a Rare neurodegenerative disease; is a Interstitial lung disease specific to infancy
